familial restrictive cardiomyopathy 1
Rattus norvegicus, Rat Genome Database disease ontology annotations

A restrictive cardiomyopathy that has material basis in heterozygous mutation in the TNNI3 gene on chromosome 19q13.42.

Identifier: DOID:0111425
Synonyms: RCM1; restrictive cardiomyopathy 1
Parent terms: is a restrictive cardiomyopathy
Evidence codes: ISO sequence orthology

Genes annotated directly (3):
- Cryab (crystallin, alpha B): ISO from ClinVar PMID:21920752
- Flnc (filamin C): ISO from ClinVar PMID:28492532
- Tnni3 (troponin I3, cardiac type): ISO from CTD; ISO from OMIM; ISO from ClinVar PMID:11735257
